# LHX6 (LIM homeobox 6)

Organism: Homo sapiens
Source: ChEA3 tissue library, colon
Content: genes co-expressed with the factor in samples of this tissue

Co-expressed genes (300):
ADCY3 RP11-488C13.1 DLX3 B9D1 FBXL9P RP5-984P4.1 NANOS3 CTD-2207O23.12 TMEM267 ANKRD34A RP11-108F13.2 RP11-101E3.5 SLC35G2 FAM178B NOTCH4 CYP2A7 FBXO47 RIMKLBP1 FMO9P CFAP184 CLUL1 RBMX2 FRG1FP RP11-542C16.2 PCDHA6
ZNF628 ROM1 EN1 TPO RBMY1B RP11-231P20.6 NRTN RAB42 HEYL HOXD12 H2BC19P CAMK1 PRELID3A EEF1A1P6 EIF1P3 CTD-3035D6.1 EIF5AP2 FAH HSPA13 FGD1 SUGT1P2 PTMS TTLL11 CCDC3 PNMA1
EVA1C DDO TMPRSS11BNL KB-226F1.4 CLDN11 STIMATE CH17-385C13.2 NAP1L1P1 GLI3 SLC25A27 TOX2 SRGAP2 NOTO EFCAB7 MTCL2 SPTB ROR2 HOXB4 AOC4P RP11-51L5.5 H2BP2 RBBP7 TREM2 HIP1 ZNF512B
RP11-18O11.2 PLA2G5 CEP19 NXN RP11-434J24.3 NSMF DPP9 ADAMTS8 ADK DEFB117 COL13A1 RP11-303G3.10 PACSIN3 RP11-5C23.4 CTD-2533K21.1 RP5-1114G22.1 RP1-81D8.6 RP11-52B19.8 AC127391.3 CTD-2197M16.1 RP11-373F14.1 RP11-144A16.5 TRAPPC2P7 RP11-21C4.5 RP11-686N4.1
RP11-576N17.6 KLHL5 RP6-166C19.22 RP3-377O6.2 H2ACP1 RP13-146A14.1 RP4-655L22.5 AB019438.66 AC004866.1 AC005042.1 AC005176.1 AC005176.3 AC006133.3 AC006499.9 AC007274.5 AC007322.5 AC008622.1 AC008641.1 AC009121.1 AC010154.2 AC010518.3 AC011380.1 AC012363.1 AC015818.6 AC016734.1
AC018902.1 AC022210.1 AC023274.4 AC026449.1 AC055866.1 AC063956.1 AC063956.2 AC069157.1 AC069499.1 AC073130.2 AC097463.2 AC098784.1 AC104581.1 AC105009.1 AC137675.1 AF196972.10 AL049872.1 AL135842.1 AL138751.1 AL158839.1 AL162426.1 AL356135.1 AP000350.8 AP001888.1 BTG4P1
CDY12P CDY13P CDY15P CDY8P CH17-184J24.2 CH17-184J24.3 CH17-184J24.4 CH17-184J24.5 CH17-220P3.1 CH17-220P3.2 CH17-220P3.3 CH17-223I5.7 CR759815.1 CR847794.1 CT476828.1 CT476828.10 CT476828.12 CT476828.13 CT476828.14 CT476828.15 CT476828.16 CT476828.17 CT476828.18 CT476828.19 CT476828.2
CT476828.23 CT476828.24 CT476828.25 CT476828.3 CT476828.4 CT476828.6 CT476828.7 CT476828.8 CT476828.9 CTA-125H2.3 CTD-2057D4.2 CTD-2151L9.2 CTD-2194M22.1 CTD-2526L21.2 CTD-3093M3.1 CYP3A137P CYP3A54P DEFB105B DEFB113 DNAJC19P2 FAM90A22 GNG5P1 GPM6BP1 GPM6BP2 GPM6BP3
GU182338.2 GU182339.6 GU182343.5 GU182351.11 GU182354.3 GU182358.3 HLA-DQB3 HLA-N HPRT1P3 HSFY7P HSFY8P IGHD1-1 IGHD1-14 IGHD1-20 IGHD1-26 IGHD1-7 IGHD1OR15-1A IGHD1OR15-1B IGHD2-21 IGHD2OR15-2A IGHD2OR15-2B IGHD3OR15-3A IGHD3OR15-3B IGHD4-11 IGHD4-17
IGHD4-23 IGHD4-4 IGHD4OR15-4A IGHD4OR15-4B IGHD5-12 IGHD5-18 IGHD5-24 IGHD5-5 IGHD5OR15-5A IGHD5OR15-5B IGHD6-13 IGHD6-19 IGHD6-25 IGHD6-6 IGHD7-27 IGHV1OR16-2 IGHVII-1-1 IGHVII-15-1 IGHVII-46-1 IGHVII-49-1 IGHVII-62-1 IGHVII-67-1 IGHVIII-22-2 IGHVIII-25-1 IGHVIII-26-1
IGHVIII-5-2 IGHVIII-67-2 IGHVIII-67-3 IGKV3-34 IGKV3D-34 IGLV3-31 KRT18P53 KRTAP19-10P KRTAP19-11P KRTAP19-9P KRTAP9-10P MTCO1P44 MTCO3P46 MTND1P1 MTND2P3 MTND4LP25 NMTRS-TGA3-1 OR4X7P OR8I4P PNPLA4P1 PRAMEF28P PRELID3BP2 RBBP4P6 REXO1L10P REXO1L11P
RP1-197O17.3 RP1-66C13.1 RP1-66C13.2 RP11-1118M6.2 RP11-1236K1.11 RP11-139F9.1 RP11-144A16.4 RP11-145M9.2 RP11-147B8.3 RP11-157B13.1 RP11-157B13.10 RP11-157B13.14 RP11-22K10.1 RP11-23E10.5 RP11-248E9.4 RP11-27G13.5 RP11-295P22.3 RP11-296L20.1 RP11-309H21.4 RP11-31A23.1 RP11-324E6.8 RP11-32B5.4 RP11-331O9.2 RP11-344N17.2 RP11-366N18.5
